Organism: Mus musculus
Source: Alliance of Genome Resources disease annotations
Evidence codes: IEA electronic annotation

Associated genes (1):
- Esr2 (estrogen receptor 2 (beta)): implicated via orthology, IEA based on ESR2 (Hsa)

Disease: ovarian dysgenesis 8
A 46 XX gonadal dysgenesis that has material basis in heterozygous mutation in the ESR2 gene on chromosome 14q23.
Identifier: DOID:0080500
Synonyms: ESR2-RELATED CONDITION; ODG8
Parent terms: is a autosomal dominant disease; is a 46 XX gonadal dysgenesis
